Organism: Homo sapiens
Source: Rat Genome Database disease ontology annotations
Evidence codes: IAGP association of genotype and phenotype

Genes annotated directly (7):
- SPG7 (SPG7 matrix AAA peptidase subunit, paraplegin): IAGP from ClinVar PMID:25741868
- EIF2B3 (eukaryotic translation initiation factor 2B subunit gamma): IAGP from ClinVar; IAGP from ClinVar PMID:16807905; IAGP from ClinVar PMID:22312164; 4 more
- ARHGEF6 (Rac/Cdc42 guanine nucleotide exchange factor 6): IAGP from ClinVar PMID:25741868
- EIF2B5 (eukaryotic translation initiation factor 2B subunit epsilon): IAGP from ClinVar; IAGP from ClinVar PMID:11704758; IAGP from ClinVar PMID:12707859; 3 more
- EIF2B2 (eukaryotic translation initiation factor 2B subunit beta): IAGP from ClinVar; IAGP from ClinVar PMID:21307862; IAGP from ClinVar PMID:25741868; 1 more
- EIF2B1 (eukaryotic translation initiation factor 2B subunit alpha): IAGP from ClinVar; IAGP from OMIM; IAGP from ClinVar PMID:11835386; 3 more
- EIF2B4 (eukaryotic translation initiation factor 2B subunit delta): IAGP from ClinVar; IAGP from ClinVar PMID:15054402; IAGP from ClinVar PMID:16998732; 2 more

Disease: leukoencephalopathy with vanishing white matter 1
A leukoencephalopathy with vanishing white matter that has material basis in homozygous or compound heterozygous mutation in the EIF2B1 gene on chromosome 12q24.
Identifier: DOID:0070374
Synonyms: EIF2B1-RELATED CONDITION; VWM1
Parent terms: is a leukoencephalopathy with vanishing white matter
